Organism: Caenorhabditis elegans
Source: Alliance of Genome Resources disease annotations
Evidence codes: IEA electronic annotation

Associated genes (6):
- ifa-1 (Intermediate filament protein A;Intermediate filament protein ifa-1): implicated via orthology, IEA based on LMNB1 (Hsa)
- ifa-3 (Intermediate filament protein ifa-3): implicated via orthology, IEA based on LMNB1 (Hsa)
- ifb-2 (Intermediate filament protein ifb-2): implicated via orthology, IEA based on LMNB1 (Hsa)
- ifd-1 (Intermediate filament protein ifd-1): implicated via orthology, IEA based on LMNB1 (Hsa), Lmnb1 (Mmu)
- lmn-1 (Lamin-1): implicated via orthology, IEA based on LMNB1 (Hsa), Lmnb1 (Mmu)
- mua-6 (Intermediate filament protein ifa-2): implicated via orthology, IEA based on LMNB1 (Hsa)

Disease: typical adult-onset autosomal dominant demyelinating leukodystrophy
An adult onset demyelinating leukodystrophy characterized by autonomic abnormalities, pyramidal and cerebellar dysfunction, and symmetric demyelination of the CNS, presenting in the fourth or fifth decade of life, and that has material basis in a heterozygous tandem genomic duplication on chromosome 5q23 that results in an extra copy of the lamin B1 gene (LMNB1), but also alters regulatory sequences that affect expression of other genes.
Identifier: DOID:0060785
Synonyms: ADLD; adult-onset autosomal dominant demyelinating leukodystrophy; adult-onset autosomal dominant leukodystrophy; adult-onset leukodystrophy; autosomal-dominant or late-onset type Pelizaeus-Merzbacher disease; multiple sclerosis-like disorder
Parent terms: is a autosomal dominant disease; is a adult onset demyelinating leukodystrophy
